Set: Altered mental status
Species: Homo sapiens
Database: Enrichr library PheWeb 2019
Set type: genes mapped to variants associated with a trait
Resource: http://pheweb.sph.umich.edu/

Genes (26):
ABR, CDC5L, CDH12, CRLF1, DLGAP1, FCHO2, GALNT13, GRID1, HOMER1, IPO8, LARGE1, LRRC25, NAMPTP1, PALM2AKAP2, PID1, PLA2G4D, PLEKHA7, RFX8, SARAF, SLC34A2, STXBP5, TMEM171, TMTC2, TNPO1, TUB,
ZNF254
